# Satellite cells, Muscle

Organism: Homo sapiens
Source: singleCellBase
Tissue: Muscle

Markers, PMID 32234209 (3):
CXCR4, ITGB1, NCAM1

Markers, PMID 32234209 (3):
- CXCR4 (C-X-C motif chemokine receptor 4)
- NCAM1 (neural cell adhesion molecule 1)
- ITGB1 (integrin subunit beta 1)

Markers, PMID 32234209 (3):
- CXCR4 (C-X-C motif chemokine receptor 4)
- ITGB1 (integrin subunit beta 1)
- NCAM1 (neural cell adhesion molecule 1)

Markers, PMID 32234209 (3):
CXCR4, ITGB1, NCAM1

Markers, PMID 32234209 (3):
NCAM1, ITGB1, CXCR4

Markers, PMID 32234209 (3):
NCAM1, ITGB1, CXCR4

Markers, PMID 32234209 (3):
- CXCR4 (C-X-C motif chemokine receptor 4)
- ITGB1 (integrin subunit beta 1)
- NCAM1 (neural cell adhesion molecule 1)

Markers, PMID 32234209 (3):
NCAM1, CXCR4, ITGB1

Markers, PMID 32234209 (3):
- CXCR4 (C-X-C motif chemokine receptor 4)
- ITGB1 (integrin subunit beta 1)
- NCAM1 (neural cell adhesion molecule 1)

Markers, PMID 32234209 (3):
CXCR4, NCAM1, ITGB1

Papers: Functionally heterogeneous Human satellite cells identified by single cell RNA sequencing
